Organism: Homo sapiens
Source: Human Protein Atlas (part 2 of 2)

Genes, continued:
- LHFPL6 (LHFPL tetraspan subfamily member 6): (cell type enhanced, 1953.4 nCPM)
- LIFR: (cell type enhanced, 639.5 nCPM)
- LIMS2: (cell type enhanced, 308.4 nCPM)
- LMBR1: (cell type enhanced, 640.5 nCPM)
- LMCD1: (cell type enhanced, 254.0 nCPM)
- LMO2 (LIM domain only 2): (cell type enhanced, 455.8 nCPM)
- LRCOL1: (cell type enhanced, 5.1 nCPM)
- LRP5: (cell type enhanced, 51.6 nCPM)
- LRRC17 (leucine rich repeat containing 17): (cell type enhanced, 77.6 nCPM)
- LRRC32: (group enriched, 74.0 nCPM)
- LRRC8C: (cell type enhanced, 1.1 nCPM)
- LSR: (cell type enriched, 195.4 nCPM)
- LTF: (group enriched, 6.4 nCPM)
- LY6E (lymphocyte antigen 6 family member E): (cell type enhanced, 291.1 nCPM)
- LY6K (lymphocyte antigen 6 family member K): (cell type enhanced, 3.6 nCPM)
- LY75: (group enriched, 42.3 nCPM)
- LYL1: (cell type enhanced, 28.2 nCPM)
- LYPD3: (cell type enhanced, 2.1 nCPM)
- MAFF: (cell type enhanced, 44.4 nCPM)
- MALL: (cell type enriched, 4.2 nCPM)
- MAOA: (cell type enhanced, 246.7 nCPM)
- MAP3K11: (cell type enhanced, 62.8 nCPM)
- MAP3K6: (cell type enhanced, 15.8 nCPM)
- MAP3K8: (cell type enhanced, 166.1 nCPM)
- MAP4K2: (cell type enriched, 115.7 nCPM)
- MARVELD2: (cell type enhanced, 45.8 nCPM)
- MATN3: (group enriched, 57.3 nCPM)
- MCL1 (MCL1 apoptosis regulator, BCL2 family member): (cell type enhanced, 125.3 nCPM)
- MDK: (group enriched, 36.2 nCPM)
- MECOM: (cell type enriched, 3226.1 nCPM)
- MEDAG: (group enriched, 35.9 nCPM)
- MEF2A: (group enriched, 1120.6 nCPM)
- MEGF6: (cell type enriched, 50.8 nCPM)
- MFNG: (cell type enhanced, 25.7 nCPM)
- MFSD2A (MFSD2 lysolipid transporter A, lysophospholipid): (cell type enriched, 392.2 nCPM)
- MGAT1: (cell type enhanced, 106.0 nCPM)
- MGP: (group enriched, 241.5 nCPM)
- MGST2 (microsomal glutathione S-transferase 2): (cell type enhanced, 209.3 nCPM)
- MIER2: (cell type enhanced, 57.6 nCPM)
- MINDY1: (cell type enhanced, 35.0 nCPM)
- MIXL1: (cell type enhanced, 1.1 nCPM)
- MKNK2: (cell type enhanced, 60.2 nCPM)
- MLKL: (group enriched, 57.5 nCPM)
- MMP28 (matrix metallopeptidase 28): (group enriched, 76.9 nCPM)
- MMRN1: (group enriched, 24.9 nCPM)
- MMRN2: (cell type enriched, 112.1 nCPM)
- MPZL2: (group enriched, 29.6 nCPM)
- MSN: (cell type enhanced, 342.0 nCPM)
- MT1E: (cell type enhanced, 221.8 nCPM)
- MT1F: (group enriched, 66.4 nCPM)
- MT1G: (group enriched, 35.8 nCPM)
- MT1H (metallothionein 1H): (group enriched, 2.3 nCPM)
- MT1M: (cell type enhanced, 84.5 nCPM)
- MT1X: (cell type enhanced, 55.0 nCPM)
- MT2A: (cell type enhanced, 792.5 nCPM)
- MTUS1: (cell type enhanced, 889.0 nCPM)
- MVP: (cell type enhanced, 58.8 nCPM)
- MX1: (cell type enhanced, 174.4 nCPM)
- MX2: (group enriched, 57.7 nCPM)
- MYCT1: (cell type enriched, 151.9 nCPM)
- MYH9: (cell type enhanced, 385.5 nCPM)
- MYL12A (myosin light chain 12A): (cell type enhanced, 143.1 nCPM)
- MYLK2: (cell type enriched, 33.2 nCPM)
- MYO10: (cell type enhanced, 689.7 nCPM)
- MYO1C: (cell type enhanced, 60.5 nCPM)
- MYO1E: (cell type enhanced, 509.9 nCPM)
- MYO5C: (cell type enhanced, 161.0 nCPM)
- MYOF: (cell type enhanced, 251.4 nCPM)
- MYORG: (cell type enhanced, 27.8 nCPM)
- MYRIP: (cell type enhanced, 1903.7 nCPM)
- NAALADL1: (cell type enhanced, 9.2 nCPM)
- NAGS: (cell type enriched, 6.5 nCPM)
- NAMPT (nicotinamide phosphoribosyltransferase): (group enriched, 662.1 nCPM)
- NDRG1: (cell type enhanced, 291.8 nCPM)
- NECTIN2: (cell type enhanced, 130.7 nCPM)
- NEDD4: (cell type enhanced, 219.3 nCPM)
- NEDD9: (group enriched, 386.7 nCPM)
- NEK3: (cell type enhanced, 123.8 nCPM)
- NES: (cell type enhanced, 73.9 nCPM)
- NET1: (group enriched, 415.6 nCPM)
- NEURL3: (cell type enhanced, 3.1 nCPM)
- NFKB2: (cell type enhanced, 13.5 nCPM)
- NFKBIA: (cell type enriched, 393.4 nCPM)
- NHERF2: (cell type enriched, 252.0 nCPM)
- NIBAN2: (cell type enhanced, 56.2 nCPM)
- NKD1: (cell type enhanced, 182.5 nCPM)
- NKD2: (cell type enhanced, 18.6 nCPM)
- NLRC5: (cell type enhanced, 81.2 nCPM)
- NLRP1: (group enriched, 132.7 nCPM)
- NMI: (cell type enhanced, 27.7 nCPM)
- NMUR2: (cell type enhanced, 10.0 nCPM)
- NNMT: (cell type enhanced, 37.1 nCPM)
- NOD1: (cell type enhanced, 151.9 nCPM)
- NOS3: (cell type enriched, 82.2 nCPM)
- NOSTRIN: (group enriched, 577.6 nCPM)
- NOTCH1: (cell type enhanced, 116.0 nCPM)
- NOTCH4: (cell type enriched, 141.3 nCPM)
- NOTUM (notum, palmitoleoyl-protein carboxylesterase): (cell type enhanced, 13.1 nCPM)
- NPIPB3: (cell type enhanced, 29.4 nCPM)
- NPIPB4: (cell type enriched, 121.9 nCPM)
- NPIPB5: (cell type enhanced, 31.3 nCPM)
- NPR1: (group enriched, 14.8 nCPM)
- NR2E3: (cell type enhanced, 6.8 nCPM)
- NR4A1: (cell type enhanced, 259.2 nCPM)
- NR5A2: (cell type enriched, 20.6 nCPM)
- NRM: (cell type enhanced, 8.9 nCPM)
- NXN: (cell type enhanced, 640.1 nCPM)
- OAS1: (cell type enhanced, 43.6 nCPM)
- OAS2: (cell type enhanced, 55.6 nCPM)
- OAS3: (cell type enriched, 49.9 nCPM)
- OASL: (group enriched, 5.4 nCPM)
- OCLN: (group enriched, 113.3 nCPM)
- OLFML2A: (group enriched, 26.2 nCPM)
- OMD: (group enriched, 46.0 nCPM)
- OR2A1: (cell type enhanced, 1.4 nCPM)
- OR4D9: (cell type enhanced, 1.7 nCPM)
- ORAI1: (cell type enhanced, 34.7 nCPM)
- OSMR: (cell type enriched, 323.9 nCPM)
- PALMD: (cell type enhanced, 593.9 nCPM)
- PAPSS2: (cell type enhanced, 317.7 nCPM)
- PAQR5 (progestin and adipoQ receptor family member 5): (cell type enhanced, 178.5 nCPM)
- PARP12: (cell type enhanced, 119.0 nCPM)
- PARP14 (poly(ADP-ribose) polymerase family member 14): (cell type enhanced, 385.0 nCPM)
- PARP9: (cell type enhanced, 224.8 nCPM)
- PARVB: (cell type enhanced, 188.8 nCPM)
- PCDH12: (group enriched, 18.2 nCPM)
- PCGF2: (cell type enhanced, 46.0 nCPM)
- PCK1: (group enriched, 28.4 nCPM)
- PDCD4: (cell type enhanced, 357.3 nCPM)
- PDGFB: (group enriched, 165.6 nCPM)
- PDLIM1: (cell type enhanced, 74.5 nCPM)
- PDLIM4: (group enriched, 10.7 nCPM)
- PDXK: (cell type enhanced, 381.1 nCPM)
- PEAK3: (cell type enhanced, 2.0 nCPM)
- PEAR1: (group enriched, 41.6 nCPM)
- PECAM1: (cell type enhanced, 446.3 nCPM)
- PELI1: (cell type enhanced, 794.3 nCPM)
- PERP: (cell type enhanced, 97.8 nCPM)
- PES1: (cell type enhanced, 38.5 nCPM)
- PGM5: (group enriched, 453.4 nCPM)
- PGR: (group enriched, 121.0 nCPM)
- PHETA2: (group enriched, 4.2 nCPM)
- PIEZO1 (piezo type mechanosensitive ion channel component 1 (Er blood group)): (cell type enhanced, 57.4 nCPM)
- PIK3R3: (cell type enhanced, 32.0 nCPM)
- PKHD1L1: (cell type enriched, 89.7 nCPM)
- PKN3 (protein kinase N3): (cell type enriched, 61.3 nCPM)
- PLA1A: (group enriched, 78.6 nCPM)
- PLA2G4A: (group enriched, 394.2 nCPM)
- PLAT (plasminogen activator, tissue type): (group enriched, 233.4 nCPM)
- PLCG2: (group enriched, 158.6 nCPM)
- PLEKHF1: (cell type enhanced, 20.2 nCPM)
- PLEKHG1: (cell type enhanced, 640.9 nCPM)
- PLEKHG2: (group enriched, 30.1 nCPM)
- PLEKHG6: (cell type enhanced, 1.1 nCPM)
- PLIN2: (cell type enhanced, 30.0 nCPM)
- PLLP: (group enriched, 157.7 nCPM)
- PLPP1: (cell type enhanced, 1275.2 nCPM)
- PLPP2: (cell type enhanced, 24.2 nCPM)
- PLSCR1: (cell type enhanced, 201.9 nCPM)
- PLSCR4: (group enriched, 155.0 nCPM)
- PLVAP: (group enriched, 18.5 nCPM)
- PLXND1: (cell type enhanced, 90.1 nCPM)
- PMAIP1: (cell type enriched, 105.1 nCPM)
- PML: (cell type enhanced, 57.0 nCPM)
- PODN: (cell type enhanced, 38.3 nCPM)
- PODXL: (cell type enriched, 580.7 nCPM)
- POMC: (cell type enhanced, 21.9 nCPM)
- POMP: (cell type enhanced, 207.5 nCPM)
- PON2: (cell type enhanced, 398.8 nCPM)
- PPARD: (cell type enhanced, 368.9 nCPM)
- PPFIBP1: (cell type enhanced, 1073.5 nCPM)
- PPIC: (cell type enhanced, 46.5 nCPM)
- PPP1R13L: (cell type enhanced, 34.8 nCPM)
- PPP1R15A: (cell type enhanced, 67.7 nCPM)
- PPP1R3B: (cell type enhanced, 15.5 nCPM)
- PRICKLE4: (cell type enriched, 5.7 nCPM)
- PRKCH (protein kinase C eta): (group enriched, 1433.4 nCPM)
- PRKD2: (cell type enhanced, 61.7 nCPM)
- PRKD3: (cell type enhanced, 225.7 nCPM)
- PROCR (protein C receptor): (cell type enhanced, 66.5 nCPM)
- PROM1: (group enriched, 166.7 nCPM)
- PROSER2: (cell type enhanced, 42.5 nCPM)
- PRRG1: (cell type enhanced, 238.9 nCPM)
- PRSS23: (cell type enhanced, 235.9 nCPM)
- PRTG: (cell type enhanced, 282.9 nCPM)
- PRX: (cell type enriched, 53.4 nCPM)
- PSMB8: (cell type enhanced, 47.4 nCPM)
- PSMB9: (cell type enhanced, 63.9 nCPM)
- PTGES (prostaglandin E synthase): (cell type enriched, 25.0 nCPM)
- PTGS2: (cell type enriched, 100.5 nCPM)
- PTPN14: (cell type enhanced, 396.8 nCPM)
- PTPRB (protein tyrosine phosphatase receptor type B): (cell type enriched, 1515.8 nCPM)
- PTPRG: (cell type enhanced, 5348.1 nCPM)
- PTPRM: (cell type enhanced, 1825.7 nCPM)
- PTTG1IP: (cell type enhanced, 181.7 nCPM)
- PXDC1: (cell type enhanced, 67.6 nCPM)
- PXN: (cell type enhanced, 160.0 nCPM)
- RAET1E: (cell type enhanced, 4.2 nCPM)
- RAET1G: (cell type enhanced, 1.4 nCPM)
- RAG1: (cell type enhanced, 6.8 nCPM)
- RAMP2: (cell type enriched, 400.5 nCPM)
- RAMP3: (cell type enriched, 143.3 nCPM)
- RAPGEF2: (cell type enhanced, 1728.4 nCPM)
- RAPGEF3: (cell type enhanced, 60.7 nCPM)
- RASGRP3 (RAS guanyl releasing protein 3): (cell type enhanced, 236.8 nCPM)
- RASIP1: (cell type enriched, 104.8 nCPM)
- RASSF3: (group enriched, 286.0 nCPM)
- RBM20: (cell type enhanced, 277.4 nCPM)
- RBMS2: (cell type enhanced, 368.2 nCPM)
- RCSD1: (cell type enhanced, 207.2 nCPM)
- RELB: (cell type enhanced, 24.5 nCPM)
- RELL1: (cell type enhanced, 159.3 nCPM)
- REP15 (RAB15 effector protein): (cell type enhanced, 7.3 nCPM)
- RGCC: (cell type enhanced, 312.4 nCPM)
- RGPD3: (group enriched, 13.0 nCPM)
- RGS2: (cell type enhanced, 55.6 nCPM)
- RGS3 (regulator of G protein signaling 3): (cell type enhanced, 136.1 nCPM)
- RHBDF1: (group enriched, 15.8 nCPM)
- RHOBTB1: (cell type enhanced, 383.2 nCPM)
- RHOC: (cell type enhanced, 116.9 nCPM)
- RIGI: (cell type enhanced, 162.8 nCPM)
- RIPK3: (group enriched, 3.7 nCPM)
- RLN1: (cell type enhanced, 1.1 nCPM)
- RLN2: (cell type enhanced, 1.9 nCPM)
- RNASE1: (cell type enhanced, 294.3 nCPM)
- RND1: (cell type enhanced, 39.6 nCPM)
- RNF144B (ring finger protein 144B): (cell type enriched, 655.8 nCPM)
- ROBO4: (cell type enriched, 175.1 nCPM)
- RP1: (group enriched, 88.0 nCPM)
- RPGR: (group enriched, 189.0 nCPM)
- RPH3AL: (cell type enhanced, 49.3 nCPM)
- RRAS: (group enriched, 74.1 nCPM)
- RTP4: (cell type enhanced, 11.5 nCPM)
- RUMY1: (group enriched, 2.2 nCPM)
- RUNDC3B: (cell type enhanced, 991.4 nCPM)
- S100A10: (cell type enhanced, 193.8 nCPM)
- S100A11: (group enriched, 87.2 nCPM)
- S100A13: (cell type enhanced, 75.1 nCPM)
- S100A16: (cell type enhanced, 52.1 nCPM)
- S1PR1: (group enriched, 85.0 nCPM)
- SAMD9L (sterile alpha motif domain containing 9 like): (cell type enhanced, 109.9 nCPM)
- SAMM50: (cell type enhanced, 79.8 nCPM)
- SAT1: (cell type enhanced, 651.4 nCPM)
- SCARB1: (cell type enhanced, 259.7 nCPM)
- SCARF1: (cell type enhanced, 60.9 nCPM)
- SCT: (cell type enhanced, 2.7 nCPM)
- SDCBP: (cell type enhanced, 290.6 nCPM)
- SEC14L1: (cell type enhanced, 552.7 nCPM)
- SELE: (cell type enriched, 45.4 nCPM)
- SELP: (cell type enhanced, 5.3 nCPM)
- SEMA3F: (cell type enhanced, 28.8 nCPM)
- SEMA3G: (cell type enriched, 98.3 nCPM)
- SEMA6A: (cell type enhanced, 403.6 nCPM)
- SERPINB1 (serpin family B member 1): (group enriched, 66.7 nCPM)
- SERPINB6: (cell type enhanced, 428.0 nCPM)
- SERPINE1: (group enriched, 130.2 nCPM)
- SERPINH1: (cell type enhanced, 100.0 nCPM)
- SERTAD1: (cell type enhanced, 36.1 nCPM)
- SGMS1: (cell type enhanced, 1289.8 nCPM)
- SGPP2: (cell type enhanced, 370.0 nCPM)
- SH2D3C: (cell type enhanced, 132.3 nCPM)
- SH3BP2: (group enriched, 26.8 nCPM)
- SH3BP4: (cell type enhanced, 180.5 nCPM)
- SHANK3: (cell type enhanced, 303.3 nCPM)
- SHB: (cell type enhanced, 118.0 nCPM)
- SHE: (cell type enriched, 159.1 nCPM)
- SHISA3: (group enriched, 7.8 nCPM)
- SHLD1: (cell type enhanced, 169.1 nCPM)
- SHROOM1: (cell type enhanced, 112.2 nCPM)
- SHROOM2: (cell type enhanced, 183.9 nCPM)
- SHROOM4: (cell type enhanced, 291.3 nCPM)
- SIK1: (cell type enhanced, 1.3 nCPM)
- SIPA1: (group enriched, 23.7 nCPM)
- SIX5: (group enriched, 5.2 nCPM)
- SLC15A3: (cell type enhanced, 19.4 nCPM)
- SLC16A1: (cell type enhanced, 178.6 nCPM)
- SLC16A14: (cell type enhanced, 192.0 nCPM)
- SLC16A4: (cell type enhanced, 76.0 nCPM)
- SLC16A6: (group enriched, 39.9 nCPM)
- SLC17A3: (group enriched, 3.5 nCPM)
- SLC19A3: (cell type enriched, 265.3 nCPM)
- SLC1A1: (cell type enhanced, 497.9 nCPM)
- SLC1A7: (cell type enriched, 53.8 nCPM)
- SLC22A5: (cell type enhanced, 114.4 nCPM)
- SLC2A1: (cell type enriched, 678.3 nCPM)
- SLC2A3: (cell type enhanced, 423.8 nCPM)
- SLC30A1 (solute carrier family 30 member 1): (cell type enriched, 224.4 nCPM)
- SLC31A1: (cell type enhanced, 111.6 nCPM)
- SLC38A3: (cell type enhanced, 71.9 nCPM)
- SLC38A5: (cell type enriched, 334.8 nCPM)
- SLC39A10: (cell type enriched, 2874.0 nCPM)
- SLC39A8 (solute carrier family 39 member 8): (cell type enriched, 341.3 nCPM)
- SLC3A2: (cell type enhanced, 215.8 nCPM)
- SLC49A3: (cell type enhanced, 7.3 nCPM)
- SLC52A3 (solute carrier family 52 member 3): (cell type enriched, 57.2 nCPM)
- SLC5A3: (cell type enhanced, 8.8 nCPM)
- SLC5A4: (cell type enhanced, 28.7 nCPM)
- SLC5A6: (group enriched, 102.6 nCPM)
- SLC7A1: (cell type enriched, 1091.3 nCPM)
- SLC7A11: (group enriched, 396.4 nCPM)
- SLC7A5: (cell type enriched, 994.5 nCPM)
- SLC9A2: (cell type enhanced, 56.7 nCPM)
- SLC9A4: (cell type enhanced, 1.3 nCPM)
- SLCO1A2: (group enriched, 830.6 nCPM)
- SLCO1B1: (group enriched, 7.9 nCPM)
- SLCO2A1: (cell type enriched, 144.5 nCPM)
- SLCO2B1: (group enriched, 577.9 nCPM)
- SLCO4A1: (cell type enriched, 70.6 nCPM)
- SLFN11: (cell type enhanced, 78.6 nCPM)
- SLFN12: (cell type enhanced, 52.6 nCPM)
- SLFN12L: (group enriched, 99.4 nCPM)
- SLFN13 (schlafen family member 13): (group enriched, 31.5 nCPM)
- SLFN5: (group enriched, 112.7 nCPM)
- SLPI: (group enriched, 10.0 nCPM)
- SMAD6: (cell type enriched, 273.0 nCPM)
- SMAD7: (cell type enhanced, 88.3 nCPM)
- SMAD9: (group enriched, 250.9 nCPM)
- SMAGP: (cell type enhanced, 15.1 nCPM)
- SMCO4: (cell type enhanced, 65.2 nCPM)
- SMIM10: (cell type enhanced, 18.0 nCPM)
- SMIM3 (small integral membrane protein 3): (group enriched, 78.0 nCPM)
- SMTNL2: (cell type enhanced, 5.0 nCPM)
- SNED1: (cell type enhanced, 606.9 nCPM)
- SOCS3: (group enriched, 54.3 nCPM)
- SOX13: (cell type enhanced, 119.9 nCPM)
- SOX17: (cell type enriched, 52.6 nCPM)
- SOX18: (cell type enriched, 248.5 nCPM)
- SOX7: (cell type enriched, 52.5 nCPM)
- SP100: (cell type enhanced, 368.0 nCPM)
- SP140L: (cell type enhanced, 54.0 nCPM)
- SPAAR: (cell type enriched, 75.8 nCPM)
- SPATA12: (cell type enhanced, 3.1 nCPM)
- SPC25: (cell type enhanced, 85.3 nCPM)
- SPINK2: (cell type enhanced, 5.0 nCPM)
- SPINK8: (cell type enhanced, 29.3 nCPM)
- SPRY3: (cell type enhanced, 154.7 nCPM)
- SPTLC3 (serine palmitoyltransferase long chain base subunit 3): (group enriched, 40.7 nCPM)
- SQOR: (group enriched, 38.0 nCPM)
- SRARP: (cell type enriched, 81.0 nCPM)
- SRGN: (group enriched, 465.6 nCPM)
- ST3GAL1: (cell type enhanced, 213.5 nCPM)
- ST6GAL1: (cell type enhanced, 1292.8 nCPM)
- ST6GALNAC1: (cell type enriched, 107.8 nCPM)
- ST6GALNAC3: (cell type enhanced, 3210.2 nCPM)
- ST8SIA6: (cell type enriched, 891.3 nCPM)
- STARD8: (cell type enhanced, 78.0 nCPM)
- STC1: (group enriched, 28.4 nCPM)
- STING1: (group enriched, 31.2 nCPM)
- STOM: (cell type enhanced, 560.8 nCPM)
- STRA6: (group enriched, 8.7 nCPM)
- STXBP6 (syntaxin binding protein 6): (cell type enhanced, 852.5 nCPM)
- SULT1B1: (cell type enriched, 48.7 nCPM)
- SULT1C2: (group enriched, 14.9 nCPM)
- SULT1C4: (cell type enhanced, 58.3 nCPM)
- SWAP70 (switching B cell complex subunit SWAP70): (cell type enhanced, 253.8 nCPM)
- SYNE2: (group enriched, 707.3 nCPM)
- SYNGR2 (synaptogyrin 2): (group enriched, 57.5 nCPM)
- SYPL1: (cell type enhanced, 135.7 nCPM)
- SYT15: (cell type enriched, 17.8 nCPM)
- TACC1 (transforming acidic coiled-coil containing protein 1): (cell type enhanced, 1364.5 nCPM)
- TAGLN2: (cell type enhanced, 138.6 nCPM)
- TAMALIN: (cell type enhanced, 130.2 nCPM)
- TANC1: (cell type enhanced, 690.7 nCPM)
- TAP1 (transporter 1, ATP binding cassette subfamily B member): (cell type enhanced, 47.8 nCPM)
- TBC1D4: (cell type enhanced, 1520.6 nCPM)
- TBX1: (cell type enhanced, 7.0 nCPM)
- TBX3: (group enriched, 84.1 nCPM)
- TCF15: (group enriched, 14.0 nCPM)
- TCF7L1: (group enriched, 173.3 nCPM)
- TCIM: (cell type enhanced, 47.8 nCPM)
- TCIRG1: (group enriched, 19.0 nCPM)
- TCN2: (group enriched, 122.1 nCPM)
- TDRD10: (cell type enriched, 51.7 nCPM)
- TEAD2: (cell type enhanced, 19.4 nCPM)
- TEAD4: (group enriched, 46.5 nCPM)
- TEC: (cell type enhanced, 50.6 nCPM)
- TEK: (group enriched, 417.7 nCPM)
- TES: (cell type enhanced, 57.4 nCPM)
- TEX14: (cell type enhanced, 35.8 nCPM)
- TEX36: (cell type enhanced, 1.5 nCPM)
- TFAP2C: (group enriched, 6.0 nCPM)
- TFPI2: (cell type enhanced, 9.8 nCPM)
- TFRC: (cell type enriched, 425.2 nCPM)
- TGFBR2: (group enriched, 572.4 nCPM)
- TGM2: (cell type enriched, 270.7 nCPM)
- THBD: (group enriched, 27.8 nCPM)
- THSD1: (group enriched, 105.6 nCPM)
- THSD4: (group enriched, 1745.1 nCPM)
- TIE1: (cell type enriched, 263.3 nCPM)
- TIMP3 (TIMP metallopeptidase inhibitor 3): (group enriched, 773.2 nCPM)
- TINAGL1: (group enriched, 72.0 nCPM)
- TIPARP (TCDD inducible poly(ADP-ribose) polymerase): (cell type enhanced, 101.6 nCPM)
- TK1: (cell type enhanced, 2.4 nCPM)
- TLCD2: (cell type enhanced, 6.6 nCPM)
- TM4SF1: (group enriched, 244.0 nCPM)
- TM4SF18: (cell type enriched, 219.3 nCPM)
- TMC1: (cell type enhanced, 33.4 nCPM)
- TMCC3: (group enriched, 255.3 nCPM)
- TMEM102: (cell type enhanced, 1.3 nCPM)
- TMEM123: (cell type enhanced, 271.3 nCPM)
- TMEM140 (transmembrane protein 140): (cell type enhanced, 81.2 nCPM)
- TMEM154: (group enriched, 34.7 nCPM)
- TMEM204 (transmembrane protein 204): (cell type enhanced, 130.7 nCPM)
- TMEM255B: (cell type enhanced, 16.2 nCPM)
- TMEM35B: (cell type enhanced, 1.3 nCPM)
- TMEM37: (cell type enhanced, 7.6 nCPM)
- TMEM44: (cell type enhanced, 97.9 nCPM)
- TMEM45B: (cell type enhanced, 57.2 nCPM)
- TMEM87B: (cell type enhanced, 186.9 nCPM)
- TMEM88: (cell type enriched, 70.6 nCPM)
- TMEM92: (cell type enriched, 3.2 nCPM)
- TMPO: (cell type enhanced, 116.0 nCPM)
- TMSB10: (cell type enhanced, 1130.3 nCPM)
- TNFAIP1: (cell type enhanced, 50.8 nCPM)
- TNFAIP3: (cell type enhanced, 51.5 nCPM)
- TNFRSF10A: (group enriched, 53.1 nCPM)
- TNFRSF10B: (cell type enhanced, 114.0 nCPM)
- TNFRSF10D: (cell type enhanced, 106.1 nCPM)
- TNFRSF14: (cell type enhanced, 54.1 nCPM)
- TNFRSF1B (TNF receptor superfamily member 1B): (cell type enhanced, 76.7 nCPM)
- TNFRSF4: (cell type enhanced, 5.1 nCPM)
- TNFSF10: (cell type enriched, 285.4 nCPM)
- TNXB: (group enriched, 31.6 nCPM)
- TOR4A: (group enriched, 9.8 nCPM)
- TPO: (cell type enhanced, 6.8 nCPM)
- TPST2: (cell type enhanced, 200.3 nCPM)
- TRABD2A: (cell type enhanced, 42.1 nCPM)
- TRAM2: (cell type enhanced, 76.8 nCPM)
- TRAPPC3L: (cell type enhanced, 3.2 nCPM)
- TRGC1: (group enriched, 32.7 nCPM)
- TRGC2: (group enriched, 42.4 nCPM)
- TRIM21: (cell type enhanced, 6.4 nCPM)
- TRIM38: (cell type enhanced, 81.3 nCPM)
- TRIM47: (cell type enhanced, 28.4 nCPM)
- TRIM56: (cell type enhanced, 98.2 nCPM)
- TRIP10: (cell type enhanced, 26.1 nCPM)
- TRPM6: (group enriched, 369.5 nCPM)
- TSPAN14: (cell type enhanced, 234.7 nCPM)
- TSPAN4: (group enriched, 51.8 nCPM)
- TSPAN9: (cell type enhanced, 254.8 nCPM)
- TUBAL3: (group enriched, 2.9 nCPM)
- TUBB6: (cell type enhanced, 72.1 nCPM)
- TWIST1: (cell type enhanced, 51.4 nCPM)
- UACA: (cell type enhanced, 498.0 nCPM)
- UBC (ubiquitin C): (cell type enhanced, 676.5 nCPM)
- UBE2L6 (ubiquitin conjugating enzyme E2 L6): (cell type enhanced, 30.5 nCPM)
- UNC13B: (cell type enriched, 673.5 nCPM)
- USHBP1: (cell type enhanced, 40.6 nCPM)
- USP18: (cell type enhanced, 14.6 nCPM)
- USP54: (cell type enhanced, 823.7 nCPM)
- USP6NL: (cell type enhanced, 593.1 nCPM)
- UTRN (utrophin): (cell type enhanced, 1762.0 nCPM)
- VAMP5: (cell type enhanced, 69.1 nCPM)
- VANGL1: (cell type enhanced, 29.9 nCPM)
- VAT1 (vesicle amine transport 1): (cell type enhanced, 51.9 nCPM)
- VCAM1: (cell type enriched, 135.6 nCPM)
- VEGFC: (cell type enhanced, 210.0 nCPM)
- VIM: (cell type enhanced, 578.6 nCPM)
- VSIG2 (V-set and immunoglobulin domain containing 2): (group enriched, 18.6 nCPM)
- VSIR: (cell type enhanced, 163.7 nCPM)
- VWA1: (cell type enhanced, 74.1 nCPM)
- VWA2: (group enriched, 105.0 nCPM)
- VWF: (cell type enriched, 1181.2 nCPM)
- WWC2: (cell type enhanced, 527.6 nCPM)
- WWTR1: (cell type enhanced, 964.7 nCPM)
- XAF1: (cell type enhanced, 566.3 nCPM)
- XPNPEP2: (cell type enhanced, 1.0 nCPM)
- YAP1: (group enriched, 232.3 nCPM)
- YBX3: (cell type enhanced, 209.6 nCPM)
- YES1: (group enriched, 298.3 nCPM)
- ZBTB16: (cell type enhanced, 807.9 nCPM)
- ZBTB42: (cell type enhanced, 1.4 nCPM)
- ZC3H12A: (cell type enhanced, 5.0 nCPM)
- ZC3HAV1 (zinc finger CCCH-type containing, antiviral 1): (cell type enhanced, 158.4 nCPM)
- ZFP36: (cell type enhanced, 227.9 nCPM)
- ZIC2: (cell type enhanced, 114.2 nCPM)
- ZIC3: (cell type enhanced, 28.2 nCPM)
- ZIC5: (cell type enhanced, 43.5 nCPM)
- ZNF366: (cell type enriched, 348.7 nCPM)
- ZNF423: (cell type enhanced, 228.5 nCPM)

Gene class: Elevated expression in endothelial cell (brain cell type)
